# DNA metabolic process

Organism: Candidozyma auris
Source: Gene Ontology annotations
Aspect: biological process
Evidence codes: IEA electronic annotation

Any cellular metabolic process involving deoxyribonucleic acid. This is one of the two main types of nucleic acid, consisting of a long, unbranched macromolecule formed from one, or more commonly, two, strands of linked deoxyribonucleotides.

Genes annotated directly: acts upstream of or within, IEA (7):
B9J08_000499, CJI97_000500, CJI97_002066, CJI97_002519, CJI97_003814, CJI97_004856, CJI97_005494

Further genes annotated to more specific terms (217):
CJI97_005474, B9J08_001494, CJI97_002221, B9J08_002675, B9J08_001501, B9J08_005058, B9J08_002023, CJI97_001261, CJI97_005437, CJI97_004851, CJI97_004884, CJI97_003260, B9J08_001692, CJI97_001110, B9J08_005411, B9J08_002571, CJI97_005149, B9J08_001616, B9J08_002929, B9J08_004253, CJI97_004509, B9J08_001791, CJI97_002456, CJI97_004744, CJI97_000980,
CJI97_000922, RAD18, B9J08_003896, CJI97_003528, CJI97_002242, B9J08_001644, MEC3, B9J08_003740, B9J08_003535, B9J08_002385, CJI97_002901, B9J08_001109, MEC1, CJI97_002724, B9J08_003761, B9J08_005462, B9J08_000488, B9J08_002724, B9J08_005391, B9J08_001220, B9J08_004601, B9J08_005016, CJI97_002619, B9J08_001236, B9J08_004463,
B9J08_000087, B9J08_004044, CJI97_003833, B9J08_001258, CJI97_003175, B9J08_001159, RAD52, CJI97_005559, B9J08_003145, B9J08_002539, B9J08_002103, B9J08_001667, B9J08_003574, B9J08_005112, CJI97_005597, CJI97_002946, CJI97_000099, CJI97_005481, B9J08_001675, B9J08_004596, B9J08_005354, CJI97_001130, B9J08_004693, CJI97_005375, CJI97_002145,
CJI97_000898, B9J08_004568, CJI97_001501, B9J08_005259, B9J08_002647, CJI97_002932, B9J08_000437, CJI97_000516, CJI97_002343, CJI97_004015, CJI97_001397, B9J08_004162, CJI97_002214, B9J08_001587, CJI97_003659, B9J08_005418, B9J08_004301, B9J08_000880, B9J08_004307, B9J08_002225, B9J08_000094, CJI97_005459, CJI97_000447, CJI97_005578, CJI97_001447,
CJI97_002355, B9J08_002030, CJI97_002136, CJI97_004364, CJI97_003541, B9J08_003155, CJI97_004363, CJI97_005440, CJI97_004369, CJI97_001530, CJI97_005196, B9J08_003880, CJI97_005197, B9J08_001105, B9J08_004302, B9J08_004917, B9J08_003454, B9J08_005258, B9J08_001075, B9J08_000904, B9J08_002845, CJI97_000052, B9J08_002415, B9J08_001355, B9J08_000741,
B9J08_004262, B9J08_003457, B9J08_005496, CJI97_005136, B9J08_002979, CJI97_003227, CJI97_002329, B9J08_001222, B9J08_004265, CJI97_004661, B9J08_000046, B9J08_002875, CJI97_004596, B9J08_000162, B9J08_005065, B9J08_004954, B9J08_002569, B9J08_002752, CJI97_001723, B9J08_000412, B9J08_004726, B9J08_002890, CJI97_001968, B9J08_005515, CJI97_003531,
B9J08_003272, CJI97_004316, B9J08_005476, B9J08_000394, B9J08_002424, CJI97_003084, CJI97_004488, B9J08_000113, B9J08_002051, B9J08_001474, B9J08_000573, CJI97_001498, B9J08_000862, RAD51, B9J08_000961, CJI97_000092, B9J08_001209, B9J08_004166, B9J08_001960, CJI97_005001, B9J08_001693, B9J08_002521, CJI97_002084, B9J08_001681, CJI97_004325,
CJI97_004489, CJI97_002113, CJI97_002486, CJI97_005394, CJI97_002806, B9J08_005256, B9J08_005013, CJI97_003055, B9J08_005089, B9J08_003467, B9J08_003488, CJI97_003611, CJI97_001666, B9J08_003937, B9J08_005241, B9J08_004736, B9J08_005291, B9J08_003892, CJI97_004230, B9J08_003862, CJI97_001558, B9J08_004791, B9J08_002794, B9J08_001825, B9J08_003586,
CJI97_001370, CJI97_003496, B9J08_002197, B9J08_002497, B9J08_000922, B9J08_003855, B9J08_000355, CJI97_004328, B9J08_000907, CJI97_005338, CJI97_002115, CJI97_002753, RAD23, B9J08_003938, B9J08_002025, B9J08_003338, B9J08_005310

Identifier: GO:0006259
Synonyms: cellular DNA metabolism; DNA metabolism
Parent terms: is a nucleic acid metabolic process
Child terms with annotated genes: telomere maintenance (11); DNA double-strand break processing (2); DNA strand displacement (1); removal of nonhomologous ends (1); DNA replication (95); DNA topological change (3); DNA replication initiation (21); DNA repair (129); base-excision repair, AP site formation (1); DNA damage tolerance (5); DNA catabolic process (1); DNA recombination (38); DNA strand elongation (14); mitochondrial DNA metabolic process (3); DNA replication, Okazaki fragment processing (3); meiotic DNA double-strand break formation (2); DNA strand invasion (1); maintenance of DNA repeat elements (6); DNA-templated DNA replication maintenance of fidelity (18); DNA biosynthetic process (9)
